Organism: Homo sapiens
Source: CellMarker 2.0
Tissue: Lung
Condition: normal

Marker genes (5):
- SDC1 (syndecan 1): reported as CD138; experiment (PMID 31892341, 33521209, 35216676)
- XBP1 (X-box binding protein 1): experiment (PMID 31892341)
- JCHAIN (joining chain of multimeric IgA and IgM): experiment (PMID 31892341, 33657410, 34914922)
- MZB1 (marginal zone B and B1 cell specific protein): experiment (PMID 30366970, 33879239, 34914922)
- IGHM (immunoglobulin heavy constant mu): experiment (PMID 34914922)

Cell type: Plasma cell, Lung
Cell Ontology: CL:0000786
Papers: Gene correlation network analysis to identify regulatory factors in idiopathic pulmonary fibrosis. Thorax 2019 (PMID 30366970) | scRNA-seq assessment of the human lung, spleen, and esophagus tissue stability after cold preservation. Genome biology 2020 (PMID 31892341) | Immune characteristics analysis reveals two key inflammatory factors correlated to the expressions of SARS-CoV-2 S1-specific antibodies. Genes & diseases 2021 (PMID 33521209) | COVID-19 immune features revealed by a large-scale single-cell transcriptome atlas. Cell 2021 (PMID 33657410) | IFN-γ and TNF-α drive a CXCL10+ CCL2+ macrophage phenotype expanded in severe COVID-24 lungs and inflammatory diseases with tissue inflammation. Genome medicine 2021 (PMID 33879239) | SARS-CoV-2 infection triggers profibrotic macrophage responses and lung fibrosis. Cell 2021 (PMID 34914922) | Intratumoral plasma cells predict outcomes to PD-L1 blockade in non-small cell lung cancer. Cancer cell 2022 (PMID 35216676)
